Gene list: TG(22:2(13Z,16Z)/20:1(11Z)/18:4(6Z,9Z,12Z,15Z))
Species: Homo sapiens
Database: Harmonizome dataset HMDB Metabolites of Enzymes
Link: http://www.hmdb.ca/metabolites/HMDB54455
Set type: metabolite
Association: protein-metabolite associations by manual literature curation
Measurement: association by literature curation

Genes (34):
APOA1 APOA4 APOA5 APOB APOC3 APOE CD36 CEL CES1 CETP CPT1A CPT1B CPT2 DGAT1 DGAT2 LIPA LIPC LIPE LIPF LIPG LPL MGLL MOGAT1 MOGAT2 MOGAT3
MTTP P4HB PLB1 PNLIP PNLIPRP1 PNLIPRP2 PNPLA3 PNPLA4 SLC27A1
